Organism: Xenopus laevis
Source: Xenbase phenotype annotations

Genes whose perturbation gives this phenotype (2):
- six1.L (SIX homeobox 1 L homeolog): mRNA injection PMID:31980437
- six1.S (SIX homeobox 1 S homeolog): mRNA injection PMID:31980437

Phenotype: decreased size of the utricle
An abnormal reduction in the size of the utricle.
Identifier: XPO:0128526
Synonyms: abnormally small utricle
